# MAP2K6 human kinase ARCHS4 coexpression

Organism: Homo sapiens
Source: Enrichr library ARCHS4 Kinases Coexp
Set type: genes whose expression correlates most with the named gene across public RNA-seq samples
Resource: http://amp.pharm.mssm.edu/archs4

Genes (299):
DLGAP4 RASAL2 RP11-791G16.2 RP11-107F6.4 TRAPPC11 ALKBH7 FLJ42102 RP3-522P13.1 FAM234B FTLP6 AC006116.27 CPNE1 RBFOX2 ZKSCAN3 TMEM9 AIFM1 RP4-775C13.1 H2AX AC006042.8 CSMD3 ASPA PLPP1 PLPP5 C1orf167 SANBR
INTS11 TPM1 ZNF462 EMX1 TMC1 ITGB1BP2 HELZ DGCR8 MRPS26 MMP17 REP15 FOXH1 ACER1 RP11-597D13.7 RPL21P132 CNKSR1 TCEAL7 ADM2 SNRPGP14 PANO1 ZNF518B SNX29P2 CS ACP7 KDM5B
MMP15 FUT2BP RASA4B ZNF208 ZEB1 NAALAD2 NME6 TMEM266 WWTR1 KIAA0408 AKR1D1 GOLGA2P2Y KCNC4 ZNF713 TPTE2P6 C2orf15 ITGA6 EDC4 DHX32 ENAH NDUFA6 CDK5R1 PML ATP8A2 PAICSP4
RPL12P4 ZCCHC4 DIP2C SPDYA CSTL1 PABPC1P11 JKAMP CALM3 PRKAB2 AL136097.1 LRRC66 SPPL3 MINDY2 CTD-2666L21.1 OTOA DUSP28 MEIOC SNAPC4 MAGED4 NRG1 ZNF749 PCDHB13 CHN1 MAPK8IP2 CELP
LRRC75B SLC35D2 UBE2B TOGARAM1 HSFY1 SEMA3D VOPP1 EBF4 LRRC10 RBM25 RNF2 EML6 RP3-461F17.3 FHAD1 AUP1 RP11-350G24.2 CCDC152 CTD-3105H18.14 QARS SLC38A7 RP11-353N4.5 PAK6 STX4 XXBAC-BCX105G6.12 DAQB-143M3.10
RPL7AP11 ERMARD EXOC6 PSPC1 HEY2 SLC9A5 TMPRSS12 HSPA9 KIF21A SELENOW RABL2A RPL29P25 LPAR2 RP1-27O5.3 COPS3 TRMT61B PCDH19 AC109486.1 MORC1 CASP16P ARFIP1 PHF6 ZNF101 ANGPT4 VSIG10L
LAMTOR5 NDUFA12 OR1AB1P RP4-785G19.2 RP11-228M15.1 CYTH2 SHPRH CYP2B6 FAM3B ADAM32 RP11-12A20.4 SP8 ACVR2B TRIM3 NYAP1 GSTT4 NOL9 BAIAP2L2 UIMC1 RBAK RP11-690G19.4 KMT5C TACC3 ZMYND11 APPL2
XXBAC-BCX105D18.9 ANKEF1 CFAP418 BTBD2 PCDH11X AC073657.1 RUBCN ZNF180 GOLGA2P10 PDILT TONSL MAST1 POLR1F PPT2 CEP41 CROCCP3 TLE1 EXD1 RP11-252A24.2 RMI2 HPS3 NTPCR THAP3 CEP164P1 BICD1
HINFP RECQL5 GPSM1 PRKAA2 LRMDA SIDT2 AP000687.1 CNOT9 MYH10 NSMCE3 E4F1 PDPK1 FBXL17 BICD2 PAK5 RP5-1099D15.1 RTF1 APBB2 DEGS2 SLCO5A1 SNX33 TMEM63C POT1 SRR QSER1
IQCN TBC1D5 FKBP9P1 LRRC37A5P ZNF221 L2HGDH RAD9A ZZZ3 PYGO1 PPT2-EGFL8 RRM1 CRAMP1 ARL17A AC025335.1 LARP1B RP11-420K10.1 CCDC14 AL023875.1 SOS1 CACNA2D1 GPR26 EGFL8 TMEM252 NR1I3 PFDN5
VARS2 AL365202.1 ZNF385D FABP5P11 RP11-182J1.14 SUZ12P1 MSI2 WASH4P GTF2B METTL22 ZNF669 GTPBP8 ZCWPW2 NME7 DNLZ ZNF623 TBC1D32 RP11-335E14.1 SKIL ST3GAL2 CREBZF OAZ1 RPL13AP3 NDUFB5 MED19
NBR2 RO60 UBE4A BCL2L2-PABPN1 HMGA2 NCKIPSD NOX1 CCDC169 FBXL12 GOLGA2P5 SOX21 UPP1 PANK1 EXD3 PABPC1P3 SDAD1 MTCO3P21 CASP8AP2 PHACTR3 BRD9 DAB2IP DUS2 PWWP2A RPS27P25
